Organism: Mus musculus
Source: miEAA, miRWalk Organs mature

microRNAs (1):
- mmu-miR-27b-3p

microRNA set: Cardiovascular System
